Organism: Drosophila melanogaster
Source: Gene Ontology annotations
Aspect: molecular function
Evidence codes: IEA electronic annotation

Genes annotated directly (1):
- Zmynd8 (Zinc finger MYND-type containing 8): enables, IEA

Further genes annotated to more specific terms (15):
ADD1, CG7379, CG8569, E(bx), HP1c, Ing3, Ing5, Jasper, msl-3, Pc, Pcl, pygo, Sfmbt, Sgf29, upSET

GO term: histone H3 reader activity
A histone reader that specifically binds either to an unmodified histone H3 or a form modified by a post-translational modification on a specific residue. The most common PTMs on histones are methylation, acetylation and phosphorylation.
Identifier: GO:0140006
Parent terms: is a histone reader activity
Child terms with annotated genes: histone H3K9me2/3 reader activity (4); histone H3K4me3 reader activity (8); histone H3K36me3 reader activity (5); histone H3K14ac reader activity (1); histone H3K4me1 reader activity (2)
